# innate immune response

Organism: Homo sapiens
Source: miEAA, miRPathDB GO Biological process mature

microRNAs (12):
- hsa-miR-126-3p
- hsa-miR-130a-3p
- hsa-miR-132-3p
- hsa-miR-146a-5p
- hsa-miR-206
- hsa-miR-21-5p
- hsa-miR-223-3p
- hsa-miR-29a-3p
- hsa-miR-29b-3p
- hsa-miR-3675-5p
- hsa-miR-376c-3p
- hsa-miR-4678
